Postoperative Delirium
Homo sapiens, Harmonizome dataset DisGeNET Gene-Phenotype Associations

Link: https://www.disgenet.org/browser/0/1/0/C4721772
Set type: phenotype
Association: gene-phenotype associations curated from genetic association studies
Measurement: genetic association by data aggregation from genome-wide association and other genetic association studies

Genes (39):
CAT, CAMKMT, GRIN3A, SNCA, GFAP, ARSA, SGCA, IL6, ALB, ACHE, UCHL1, IL10, ACSS2, PTGS2, BCHE, FCGR3B, COMT, BDNF, CALM3, USP9X, TNF, IL1B, KRIT1, ACCS, MAP6,
S100A12, TXN, VAC14, S100B, MTNR1B, APOE, BTBD8, PLA2G15, CALM1, CPB1, NEFL, CRP, FCGR3A, CALM2
